# phosphatidylcholine catabolic process

Organism: Xenopus tropicalis
Source: Gene Ontology annotations
Aspect: biological process
Evidence codes: IBA biological aspect of ancestor; IEA electronic annotation

The chemical reactions and pathways resulting in the breakdown of phosphatidylcholines, any of a class of glycerophospholipids in which the phosphatidyl group is esterified to the hydroxyl group of choline.

Genes annotated directly (1):
- enpp2 (ectonucleotide pyrophosphatase/phosphodiesterase 2): acts upstream of or within, IEA | involved in, IBA

Identifier: GO:0034638
Synonyms: phosphatidylcholine breakdown; phosphatidylcholine catabolism; phosphatidylcholine degradation
Parent terms: is a phosphatidylcholine metabolic process; is a glycerophospholipid catabolic process
